Compound: DPDPE
Species: Homo sapiens
Database: Probes & Drugs

Targets (5):
- NPBWR1 (neuropeptides B and W receptor 1): biochemical pActivity 5.3
- OPRD1 (opioid receptor delta 1): biochemical pActivity 8.8
- OPRK1 (opioid receptor kappa 1): biochemical pActivity 6.0
- OPRL1 (opioid related nociceptin receptor 1): biochemical pActivity 6.0
- OPRM1 (opioid receptor mu 1): biochemical pActivity 6.3
